GO term: regulation of intracellular mRNA localization
Species: Canis lupus familiaris
Database: Gene Ontology annotations
Description: Any process that modulates the frequency, rate or extent of intracellular mRNA localization.
Identifier: GO:1904580
Synonyms: regulation of establishment and maintenance of intracellular RNA localization; regulation of intracellular mRNA localisation; regulation of mRNA localization, intracellular
Parent terms: is a regulation of localization
Regulates: regulates intracellular mRNA localization
Child terms with annotated genes: positive regulation of intracellular mRNA localization (2)
Aspect: biological process
Evidence codes: IEA electronic annotation

Genes annotated directly (1):
- PPP1R21 (protein phosphatase 1 regulatory subunit 21): involved in, IEA

Further genes annotated to more specific terms (2):
ZFP36, ZFP36L1
